# LINC00554

Organism: Homo sapiens
Source: Enrichr library lncHUB lncRNA Co-Expression
Set type: genes whose expression correlates most with the named gene across public RNA-seq samples
Resource: https://amp.pharm.mssm.edu/lnchub/

Genes (100):
ADAM30, BECN2, C20orf173, CATSPER4, CCT8L2, CDCP2, CIMAP1A, DEFB113, DEFB116, DEFB136, DRC11L, ELOA3BP, ELOA3DP, ELOA3P, FAM47B, GARIN3, GOLGA6L2, GSTT4, IFNA4, IQCF2, KLF18, KRTAP10-9, LITAFD, LRTM3, MGAT4D,
MRGPRG, NFILZ, OR10AG1, OR10C1, OR10G3, OR10K1, OR10K2, OR10W1, OR10Z1, OR12D3, OR13C8, OR14J1, OR1A1, OR1A2, OR1S1, OR1S2, OR2AJ1, OR2F2, OR2M2, OR2T1, OR4C12, OR4C5, OR4D5, OR4D9, OR4K5,
OR4X1, OR51M1, OR51V1, OR52M1, OR5A2, OR5AR1, OR5AS1, OR5H14, OR5W2, OR6F1, OR6K6, OR6Q1, OR6S1, OR8B12, OR8K1, OR8U3, OR9Q1, PRAMEF18, PROP1, PRR23B, SLC36A3, SMIM36, SPATA31D4, TAAR2, TAS2R16,
TBC1D26, TMPRSS12, USP17L10, USP17L11, USP17L12, USP17L13, USP17L15, USP17L17, USP17L18, USP17L19, USP17L20, USP17L21, USP17L22, USP17L23, USP17L24, USP17L25, USP17L26, USP17L27, USP17L28, USP17L29, USP17L30, USP17L5, USP17L7, ZCCHC13, ZIM3
